Disease: Sheehan Syndrome
Species: Homo sapiens
Database: DisGeNET, all sources
UMLS: C0242342
Class: Disease or Syndrome

Score 0.3 or more (3):
CYP17A1, CYP19A1, PRL

Score 0.1 to 0.3 (8):
- CSHL1 (chorionic somatomammotropin hormone like 1)
- NR5A1 (nuclear receptor subfamily 5 group A member 1)
- GHRH (growth hormone releasing hormone)
- GNRH1 (gonadotropin releasing hormone 1)
- GNRHR (gonadotropin releasing hormone receptor)
- KISS1 (KiSS-1 metastasis suppressor)
- TACR3 (tachykinin receptor 3)
- KISS1R (KISS1 receptor)

Score below 0.1, mostly text-mined (5):
F2 F5 F9 SERPINE1 AK3
